microRNA set: GO0031333 negative regulation of protein complex assembly
Species: Homo sapiens
Database: miEAA, miRWalk GO mature

microRNAs (42):
hsa-miR-1-3p hsa-miR-106b-5p hsa-miR-124-3p hsa-miR-125a-5p hsa-miR-125b-5p hsa-miR-130b-5p hsa-miR-137-3p hsa-miR-155-5p hsa-miR-16-5p hsa-miR-181a-5p hsa-miR-185-5p hsa-miR-186-5p hsa-miR-192-5p hsa-miR-195-5p hsa-miR-204-5p hsa-miR-21-5p hsa-miR-215-5p hsa-miR-216a-5p hsa-miR-218-5p hsa-miR-224-5p hsa-miR-23b-3p hsa-miR-26a-5p hsa-miR-26b-5p hsa-miR-29a-3p hsa-miR-29b-3p
hsa-miR-29c-3p hsa-miR-31-5p hsa-miR-330-3p hsa-miR-335-5p hsa-miR-375-3p hsa-miR-421 hsa-miR-425-5p hsa-miR-484 hsa-miR-505-5p hsa-miR-608 hsa-miR-629-3p hsa-miR-7-5p hsa-miR-877-3p hsa-miR-92a-3p hsa-miR-92b-3p hsa-miR-93-3p hsa-miR-99a-5p
